Transcription factor: FOXF2 (forkhead box F2)
Species: Homo sapiens
Database: ChEA3 tissue library, other lower GI
Content: genes co-expressed with the factor in samples of this tissue

Co-expressed genes (300):
PITX1, IGLON5, GPR142, INSM1, FEV, RP11-350D17.3, GPR119, MSNP1, ANKRD63, GNAI2P1, RAP1BP1, CHCHD3P1, JPH2, SNRPGP8, CHGA, FOXO6, SSXP10, LCN9, TUBB8P6, CFL1P4, NUTM2F, AC005014.5, SCN4B, CTB-60B18.23, KANK4,
GDF10, FNDC1, NTN1, GDNF, CEBPA, RP11-481K9.4, GRIK5, TSPAN7, TCF21, PABPC1P10, ANGPTL6, CLIC1P1, NECTIN1, C1QL1, PKMP2, FOXP4, NRARP, NKX2-3, DYNLL1P3, LA16C-3G11.7, PRR13P4, HNRNPA3P16, COL4A6, EMILIN1, RP11-524L6.2,
RP11-467N20.7, NCAM1, KCNH2, NTN3, SSTR5, RP11-615I2.3, RPL7P3, FZD7, HLA-DRB8, TMEM238, HTRA3, AC009502.1, BTBD17, MAB21L2, RP11-396C23.3, WASF4P, TUBB4BP7, FZD8, COL2A1, RP11-261B23.1, FLT1P1, FRZB, CRYBA2, RP11-77P16.1, SORCS2,
SLC25A5P8, ATP5MC2P1, FOXA1, RP11-451J24.1, C2orf72, PLPPR3, IGDCC4, HNRNPA1P18, LLPAC-136A2.1, DPP3P1, COLEC12, ZFPM1, RP11-286H14.4, PADI2, AMH, RSPO2, TACR2, H1-10, SAR1AP1, PGAM1P2, RP11-434H6.2, RP11-815J4.5, NEURL1, RAB1C, WIF1,
RP11-147K6.2, BAHCC1, RP11-759L5.2, FCF1P4, ZNRF2P1, TRIL, PES1P2, TNRC18, RHBDF1P1, EEF1A1P15, CAP1P2, VDAC1P10, CTA-714B7.4, C1DP2, BTF3P9, ARHGEF10L, LRP5, PPP1R12B, SPEG, SDC4P, RP13-75G22.1, PHF2P2, FOXF1, HINT1P2, NEURL1B,
RP1-161N10.1, THRA, CYP4F27P, RP11-355K23B.1, HS6ST1P1, RP11-241F15.9, ASB2, NFIX, RP11-76H14.5, MN1, RPL7P5, DACT1, AP000593.5, GRIK4, LAPTM4BP1, PYY, GNG8, RP11-166J22.1, ENTR1P2, RP11-672L10.5, ERBB2, PFN1P11, PRDM11, EFNB1, RPS15AP9,
FTH1P5, RPS7P6, MRPL2P1, ABCB10P4, GCG, CCT4P1, CASR, EPPK1, CTD-2122P11.1, ZFTA, AC017079.3, VSTM2A, NELL1, EPHB2, GYG2, SNRPCP8, RP11-144G6.13, VSTM2L, RP11-28P17.3, FGFR3, RP6-29D12.3, HSPB7, CTD-2501O3.2, RPLP0P11, IGSF9B,
ALDH1B1, CDC42EP5, SHC1P1, ADGRB2, SORBS1, RFLNA, ITLN1, ARL2BPP2, CLIC6, CHGB, HMGA1P6, RP11-305L7.5, FHL1, FXYD6P1, PPP1R1A, BMP4, F7, AC114755.4, ITGA9, CYCSP42, COL16A1, ARID3A, RP11-555H23.1, CCKBR, ITM2C,
PCDHGB4, RPL36AP6, EFNA2, WDR82P2, COL13A1, NUCLEOLINP2, SLITRK3, PPIL1P1, CNN1, C1QL2, WSCD2, TBX15, NCS1, PRKAR1AP1, TSPAN18, HNRNPH1P3, CTD-2620I22.2, SPNS2, RPS15AP25, DHRS7C, RP11-429H5.1, RP5-836E8.1, RANP6, RPSAP23, SMTN,
FGFR4, CACNA2D2, CMIP, DACT3, TLE3, SLC25A5P4, SKI, SYT13, PGM5, RP11-543B16.2, AC009014.3, MNX1, NEO1, LTBP4, RP11-92C4.4, MYL9, IRF2BPL, CPXM2, TINAGL1, SFRP2, RP11-329A14.2, PAX4, GPR148, AC234582.1, ADGRL1,
MDFI, TBCAP1, RP11-342M1.7, RP11-39C10.1, YRDCP1, RP11-416L21.2, MUC2, AC108039.1, PTPRF, OLA1P1, HSPD1P2, PCSK1N, STARD10, NEUROG3, PKD1P5, ACTG2, GPC3, PITX2, GATA6, NYNRIN, RXRA, SOX9, ZNF865, ST13P18, PLEKHA6,
RAVER1, PIK3R2, FZD1, FBRSL1, WNK2, ZNF219, MEX3D, CHST13, PARP1P1, PAICSP2, CDX2, RP4-724P12.1, ISL2, VSTM2B, C3orf70, AC004920.2, POPDC2, COL9A3, NECAP1P1, RP11-438O11.1, SLC9A3, FOXA3, RP11-334L9.1, GALNT8, RP3-406A7.1
